microtubule cytoskeleton organization involved in mitosis
Bos taurus, Gene Ontology annotations

Any microtubule cytoskeleton organization that is involved in mitosis.

Identifier: GO:1902850
Synonyms: microtubule cytoskeleton organisation involved in mitosis; microtubule dynamics involved in mitosis
Parent terms: is a microtubule cytoskeleton organization; is a mitotic cell cycle process
Child terms with annotated genes: mitotic spindle organization (60); establishment of mitotic spindle localization (22)
Aspect: biological process
Evidence codes: IEA electronic annotation

Genes annotated directly (1):
- SETD2 (SET domain containing 2, histone lysine methyltransferase): involved in, IEA

Further genes annotated to more specific terms (79):
- ABRAXAS1 (abraxas 1, BRCA1 A complex subunit)
- ABRAXAS2 (abraxas 2, BRISC complex subunit)
- AFG2B (AFG2 AAA ATPase homolog B)
- ARHGEF10 (Rho guanine nucleotide exchange factor 10)
- ARHGEF2 (Rho/Rac guanine nucleotide exchange factor 2)
- AURKA (aurora kinase A)
- AURKB (aurora kinase B)
- BCCIP (BRCA2 and CDKN1A interacting protein)
- BIRC5 (baculoviral IAP repeat containing 5)
- CCDC61 (coiled-coil domain containing 61)
- CENPE (centromere protein E)
- CENPH (centromere protein H)
- CEP126 (centrosomal protein 126)
- CEP57 (centrosomal protein 57)
- CHEK2 (checkpoint kinase 2)
- DCTN2 (dynactin subunit 2)
- DCTN6 (dynactin subunit 6)
- DYNC1H1 (dynein cytoplasmic 1 heavy chain 1)
- DYNLT1 (dynein light chain Tctex-type 1)
- EFHC1 (EF-hand domain containing 1)
- EML1 (EMAP like 1)
- ENKD1 (enkurin domain containing 1)
- GJA1 (gap junction protein alpha 1)
- GPSM2 (G protein signaling modulator 2)
- HDAC3 (histone deacetylase 3)
- HTT (huntingtin)
- ILK (integrin linked kinase)
- KAT5 (lysine acetyltransferase 5)
- KIF11 (kinesin family member 11)
- KIF27 (kinesin family member 27)
- KIF2A (kinesin family member 2A)
- KIF3B (kinesin family member 3B)
- KIF3C (kinesin family member 3C)
- KIF4A (kinesin family member 4A)
- KIFC1 (kinesin family member C1)
- KPNB1 (karyopherin subunit beta 1)
- LSM14A (LSM14A mRNA processing body assembly factor)
- MAP10 (microtubule associated protein 10)
- MAP1S (microtubule associated protein 1S)
- MAPRE1 (microtubule associated protein RP/EB family member 1)
- MISP (mitotic spindle positioning)
- MZT1 (mitotic spindle organizing protein 1)
- NDC80 (NDC80 kinetochore complex component)
- NDE1 (nudE neurodevelopment protein 1)
- NDEL1 (nudE neurodevelopment protein 1 like 1)
- NSFL1C (NSFL1 cofactor)
- NUDC (nuclear distribution C, dynein complex regulator)
- NUSAP1 (nucleolar and spindle associated protein 1)
- PAFAH1B1 (platelet activating factor acetylhydrolase 1b regulatory subunit 1)
- PCNT (pericentrin)
- PKHD1 (PKHD1 ciliary IPT domain containing fibrocystin/polyductin)
- PLK1 (polo like kinase 1)
- PLK5 (polo like kinase 5 (inactive))
- PRICKLE1 (prickle planar cell polarity protein 1)
- PTPA (protein phosphatase 2 phosphatase activator)
- RACGAP1 (Rac GTPase activating protein 1)
- RCC1 (regulator of chromosome condensation 1)
- RHOA (ras homolog family member A)
- SAPCD2 (suppressor APC domain containing 2)
- SBDS (SBDS ribosome maturation factor)
- SEH1L (SEH1 like nucleoporin)
- SPAST (spastin)
- SPC25 (SPC25 component of NDC80 kinetochore complex)
- SPDL1 (spindle apparatus coiled-coil protein 1)
- SPICE1 (spindle and centriole associated protein 1)
- STAG1 (STAG1 cohesin complex component)
- STAG2 (STAG2 cohesin complex component)
- STIL (STIL centriolar assembly protein)
- TACC1 (transforming acidic coiled-coil containing protein 1)
- TACC2 (transforming acidic coiled-coil containing protein 2)
- TACC3 (transforming acidic coiled-coil containing protein 3)
- TBCE (tubulin folding cofactor E)
- TPX2 (TPX2 microtubule nucleation factor)
- TUBG1 (tubulin gamma 1)
- TUBG2 (tubulin gamma 2)
- UBXN2B (UBX domain protein 2B)
- VCP (valosin containing protein)
- WRAP73 (WD repeat containing, antisense to TP73)
- ZW10 (zw10 kinetochore protein)
